Gene set: ciliary dyskinesia
Species: Homo sapiens
Database: Enrichr library OMIM Expanded
Set type: genes associated with a disease
Resource: http://www.omim.org/downloads

Genes (89):
ADCY1, ADCY2, ADCY5, ADORA2A, ADRB2, AHR, AIP, AKAP13, APC, ARHGEF4, ARNT, AXIN2, BUB1, CAV1, CAV3, CCND1, CDK1, CDX2, CEBPA, CGA, CILD4, CILD8, CREB1, CREBBP, CRHR1,
CSNK2A1, CSNK2A2, CTBP1, CTNNB1, CXCR2, DNAAF2, DNAH11, DNAH5, DNAI1, DNAI2, DRD1, DRD2, EGFR, EP300, FOS, FUS, GIPC1, GNAI2, GNAQ, GNAS, GTF2B, HDAC2, HMGA2, HNF1A, HNF1B,
HNF4A, HSP90AA1, HYDIN, IGF1R, IQGAP1, JAK1, JAK2, KPNA2, LHB, LHCGR, MEN1, NCOR2, NFKB1, NHERF1, NME8, NR2F1, OPRD1, PIK3R1, PLAG1, POU2F1, PPARA, PPP2CA, PRKACA, PTGIR, PTK2,
PTPN13, PTPRK, PTPRU, RELA, RGS18, RSPH4A, RSPH9, SMAD1, STAT3, TFAP2A, THRA, TSHB, TSHR, VIPR1
